# decreased cellular dTTP level

Organism: Schizosaccharomyces pombe
Source: PomBase single-locus phenotype annotations

A cell phenotype observed in the vegetative growth phase of the life cycle in which the amount of dTTP measured in the cell is lower than normal.

Genes whose perturbation gives this phenotype (1):
- dcd1 (deoxycytidylate deaminase): dcd1delta (deletion, Chromatography) PMID:22927644

Further genes annotated to more specific terms (1):
- cdc22 (ribonucleoside reductase large subunit Cdc22)

Identifier: FYPO:0002572
Synonyms: decreased cellular dTTP level during vegetative growth; reduced cellular dTTP level
Parent terms: is a decreased level of substance in cell during vegetative growth
Child terms with annotated genes: dTTP absent from cell (1)
